Gene list: PAX3
Species: Homo sapiens
Database: Enrichr library Transcription Factor PPIs
Set type: proteins that physically interact with the named protein or belong to its complex

Genes (41):
ABL1 ALX4 AR CBX3 CBX5 CCNB2 CIB1 CSNK2A1 CTNNB1 DAXX FYN GRB2 GSK3B HDAC1 HDAC10 IPO13 LEF1 MDM2 MEOX1 MEOX2 MITF MSX1 NCK1 POU3F2 PSMD4
RAD23B RB1 RBL1 RBL2 SIRT1 SOX10 SOX8 SRC SRY TAF1 TBP TLE4 TRIM28 UBB UBC WWTR1
